myotube
Drosophila melanogaster, Alliance of Genome Resources curated wild-type expression

Multinucleated muscle cell formed by several fusion events between fusion competent myoblasts and one founder cell. The size of a myotube is correlated to the number of fusion competent cells that fuse with a founder cell or developing myotube.

Identifier: FBbt:00005812
Synonyms: muscle fiber; myofiber; myofibril
Parent terms: is a muscle cell

Genes expressed here (7):
- Mhc (Myosin heavy chain): (embryonic stage 16, immunohistochemistry) PMID:10349622; (embryonic stage 15, immunohistochemistry) PMID:10349622
- sls (sallimus): (embryonic stage 13, immunohistochemistry) PMID:11709189; (dorsal closure stage, immunohistochemistry) PMID:11709189; 5 more
- kirre (kin of irre): (pupal stage P6, immunohistochemistry) PMID:23048185; (pupal stage P5(ii), immunohistochemistry) PMID:23048185
- rols (rolling pebbles): (embryonic stage 15, RNA in situ) PMID:11709189; (embryonic stage 13, immunohistochemistry) PMID:11709189; 6 more
- Mef2 (Myocyte enhancer factor 2): (embryonic stage 14, in situ reporter) PMID:17988956; (embryonic stage 15, in situ reporter) PMID:17988956
- twi (twist): (embryonic stage 13, immunohistochemistry) PMID:18407256; (embryonic stage 12, immunohistochemistry) PMID:18407256; 6 more
- Delta (delta): (pupal stage P6, immunohistochemistry) PMID:23048185
